Organism: Mus musculus
Source: CellMarker 2.0
Tissue: Lung
Condition: normal

Marker genes (171):
- Prdx6: single-cell sequencing (PMID 26600239)
- Chst15: single-cell sequencing (PMID 26600239)
- Cass4: single-cell sequencing (PMID 26600239)
- Cd40: single-cell sequencing (PMID 26600239)
- Plekha6: single-cell sequencing (PMID 26600239)
- Spon1: single-cell sequencing (PMID 26600239)
- Col5a2: single-cell sequencing (PMID 26600239)
- Bmper: single-cell sequencing (PMID 26600239)
- Zyx: single-cell sequencing (PMID 26600239)
- Ifitm1: single-cell sequencing (PMID 26600239)
- Col6a2: review (PMID 30427276); single-cell sequencing (PMID 26600239)
- Plxdc2: single-cell sequencing (PMID 26600239)
- Fn1: review (PMID 30427276); single-cell sequencing (PMID 26600239)
- Airn: single-cell sequencing (PMID 26600239)
- Lpar1: single-cell sequencing (PMID 26600239)
- Pnisr (PNN interacting serine/arginine-rich): reported as Sfrs18; single-cell sequencing (PMID 26600239)
- Eif4ebp1: single-cell sequencing (PMID 26600239)
- Adamts19: single-cell sequencing (PMID 26600239)
- BC017158: single-cell sequencing (PMID 26600239)
- Vstm4: single-cell sequencing (PMID 26600239)
- Meox2: single-cell sequencing (PMID 26600239)
- Ppp1r14a: single-cell sequencing (PMID 26600239)
- Svep1: single-cell sequencing (PMID 26600239)
- Tacc1: single-cell sequencing (PMID 26600239)
- Wnt2: single-cell sequencing (PMID 26600239)
- Col3a1: single-cell sequencing (PMID 26600239)
- Cdh11: single-cell sequencing (PMID 26600239)
- Dock4: single-cell sequencing (PMID 26600239)
- B3galnt1 (UDP-GalNAc:betaGlcNAc beta 1,3-galactosaminyltransferase, polypeptide 1): single-cell sequencing (PMID 26600239)
- Ptgis: single-cell sequencing (PMID 26600239)
- Macf1: single-cell sequencing (PMID 26600239)
- Mrc2: single-cell sequencing (PMID 26600239)
- Atxn2: single-cell sequencing (PMID 26600239)
- Slit2: single-cell sequencing (PMID 26600239)
- Itga8: single-cell sequencing (PMID 26600239)
- Arel1: reported as 1110018G07Rik; single-cell sequencing (PMID 26600239)
- Brinp1: reported as Dbc1; single-cell sequencing (PMID 26600239)
- Adm: single-cell sequencing (PMID 26600239)
- Prex2: single-cell sequencing (PMID 26600239)
- Lrp4: single-cell sequencing (PMID 26600239)
- Egflam: single-cell sequencing (PMID 26600239)
- Cfh: single-cell sequencing (PMID 26600239)
- P3h4: reported as Leprel4; single-cell sequencing (PMID 26600239)
- Gpx3: single-cell sequencing (PMID 26600239)
- Pygm: single-cell sequencing (PMID 26600239)
- Col6a3: single-cell sequencing (PMID 26600239)
- Loxl1: single-cell sequencing (PMID 26600239)
- Hivep3: single-cell sequencing (PMID 26600239)
- Gnpda2: single-cell sequencing (PMID 26600239)
- Kcnk5 (potassium channel, subfamily K, member 5): single-cell sequencing (PMID 26600239)
- Enpep: single-cell sequencing (PMID 26600239)
- Tmem38b: single-cell sequencing (PMID 26600239)
- Neo1: single-cell sequencing (PMID 26600239)
- Tns3: single-cell sequencing (PMID 26600239)
- Mrap: single-cell sequencing (PMID 26600239)
- Vegfd: reported as Figf; single-cell sequencing (PMID 26600239)
- Mapt: single-cell sequencing (PMID 26600239)
- Ces1d: single-cell sequencing (PMID 26600239)
- Gm15844: single-cell sequencing (PMID 26600239)
- Dtna: single-cell sequencing (PMID 26600239)
- Ralb: single-cell sequencing (PMID 26600239)
- Vcam1: review (PMID 30427276); single-cell sequencing (PMID 26600239)
- B4galt1: single-cell sequencing (PMID 26600239)
- Dpep1: single-cell sequencing (PMID 26600239)
- Nebl: single-cell sequencing (PMID 26600239)
- Fbn1: single-cell sequencing (PMID 26600239)
- Adamts17: reported as AU023434; single-cell sequencing (PMID 26600239)
- Lrp3: single-cell sequencing (PMID 26600239)
- Ptges: single-cell sequencing (PMID 26600239)
- Rtn2: single-cell sequencing (PMID 26600239)
- Dpt: single-cell sequencing (PMID 26600239)
- Specc1l: single-cell sequencing (PMID 26600239)
- Ndrg2: single-cell sequencing (PMID 26600239)
- Gpr153: single-cell sequencing (PMID 26600239)
- Kif13b: single-cell sequencing (PMID 26600239)
- G0s2: single-cell sequencing (PMID 26600239)
- Dennd4a: single-cell sequencing (PMID 26600239)
- Lox: single-cell sequencing (PMID 26600239)
- Fhl1: single-cell sequencing (PMID 26600239)
- Vldlr: single-cell sequencing (PMID 26600239)
- Emilin1: single-cell sequencing (PMID 26600239)
- Pmp22: single-cell sequencing (PMID 26600239)
- Lipa: single-cell sequencing (PMID 26600239)
- Cdo1: single-cell sequencing (PMID 26600239)
- Cmklr1: single-cell sequencing (PMID 26600239)
- Ccl11: single-cell sequencing (PMID 26600239)
- Bgn: single-cell sequencing (PMID 26600239)
- Stbd1: single-cell sequencing (PMID 26600239)
- Adpgk: single-cell sequencing (PMID 26600239)
- Gm12924 (predicted gene 12924): single-cell sequencing (PMID 26600239)
- Hsd11b1: single-cell sequencing (PMID 26600239)
- Olfml3: single-cell sequencing (PMID 26600239)
- Fgf10: review (PMID 30427276); single-cell sequencing (PMID 26600239)
- Tiam2 (T cell lymphoma invasion and metastasis 2): single-cell sequencing (PMID 26600239)
- Gm16559 (predicted gene 16559): single-cell sequencing (PMID 26600239)
- Nrk: single-cell sequencing (PMID 26600239)
- Slc27a6: single-cell sequencing (PMID 26600239)
- Maf: single-cell sequencing (PMID 26600239)
- Gstm2: single-cell sequencing (PMID 26600239)
- Fmo2 (flavin containing monooxygenase 2): single-cell sequencing (PMID 26600239)
- Gfm2: single-cell sequencing (PMID 26600239)
- Gyg1 (glycogenin 1): single-cell sequencing (PMID 26600239)
- Gulp1: single-cell sequencing (PMID 26600239)
- Limch1 (LIM and calponin homology domains 1): single-cell sequencing (PMID 26600239)
- Nr2f2: review (PMID 30427276); single-cell sequencing (PMID 26600239)
- Ogn: single-cell sequencing (PMID 26600239)
- Pkd1: single-cell sequencing (PMID 26600239)
- Osbpl5: single-cell sequencing (PMID 26600239)
- Pcolce: single-cell sequencing (PMID 26600239)
- Hibadh: single-cell sequencing (PMID 26600239)
- Matn2: single-cell sequencing (PMID 26600239)
- Dync2i1: reported as Wdr60; single-cell sequencing (PMID 26600239)
- Raver2: single-cell sequencing (PMID 26600239)
- Sh3bgrl: single-cell sequencing (PMID 26600239)
- Gsn: single-cell sequencing (PMID 26600239)
- Smim41: reported as 6030408B16Rik; single-cell sequencing (PMID 26600239)
- Tcf21: single-cell sequencing (PMID 26600239)
- Cp: single-cell sequencing (PMID 26600239)
- Mme: single-cell sequencing (PMID 26600239)
- Gria3: single-cell sequencing (PMID 26600239)
- Xdh: single-cell sequencing (PMID 26600239)
- Tns1: single-cell sequencing (PMID 26600239)
- 1810010H24Rik: single-cell sequencing (PMID 26600239)
- Col6a1: single-cell sequencing (PMID 26600239)
- Fancc: single-cell sequencing (PMID 26600239)
- Mettl21e: single-cell sequencing (PMID 26600239)
- Coxfa4l2: single-cell sequencing (PMID 26600239)
- Srpx2: single-cell sequencing (PMID 26600239)
- Tslp: single-cell sequencing (PMID 26600239)
- Tgfb1i1 (transforming growth factor beta 1 induced transcript 1): single-cell sequencing (PMID 26600239)
- Zfp970 (zinc finger protein 970): reported as Gm14420; single-cell sequencing (PMID 26600239)
- Snai2: single-cell sequencing (PMID 26600239)
- Col14a1 (collagen, type XIV, alpha 1): single-cell sequencing (PMID 26600239)
- Thumpd1: single-cell sequencing (PMID 26600239)
- Lbh: single-cell sequencing (PMID 26600239)
- Trip6: single-cell sequencing (PMID 26600239)
- Gstm7: single-cell sequencing (PMID 26600239)
- Col1a1: review (PMID 30427276); single-cell sequencing (PMID 26600239)
- Mfap4: single-cell sequencing (PMID 26600239)
- Phex: single-cell sequencing (PMID 26600239)
- Angptl4: single-cell sequencing (PMID 26600239)
- Col25a1: single-cell sequencing (PMID 26600239)
- Slc38a5: single-cell sequencing (PMID 26600239)
- AC119810.1: single-cell sequencing (PMID 26600239)
- Pid1: single-cell sequencing (PMID 26600239)
- Csrp1: single-cell sequencing (PMID 26600239)
- Lrp1: single-cell sequencing (PMID 26600239)
- Zim1: single-cell sequencing (PMID 26600239)
- Fblim1: single-cell sequencing (PMID 26600239)
- Prkg2: single-cell sequencing (PMID 26600239)
- Serping1: single-cell sequencing (PMID 26600239)
- Ccbe1: single-cell sequencing (PMID 26600239)
- Rcan1 (regulator of calcineurin 1): single-cell sequencing (PMID 26600239)
- Htra3: single-cell sequencing (PMID 26600239)
- Colec12: single-cell sequencing (PMID 26600239)
- Gm22353: single-cell sequencing (PMID 26600239)
- Tmem119: single-cell sequencing (PMID 26600239)
- Ppm1k: single-cell sequencing (PMID 26600239)
- AC107641.2: single-cell sequencing (PMID 26600239)
- Ttc17: single-cell sequencing (PMID 26600239)
- H6pd: single-cell sequencing (PMID 26600239)
- Fxyd1: single-cell sequencing (PMID 26600239)
- Eml1: single-cell sequencing (PMID 26600239)
- Col16a1 (collagen, type XVI, alpha 1): single-cell sequencing (PMID 26600239)
- Col13a1: single-cell sequencing (PMID 26600239)
- Plpp3: reported as Ppap2b; single-cell sequencing (PMID 26600239)
- Agpat2: single-cell sequencing (PMID 26600239)
- Nuak1: single-cell sequencing (PMID 26600239)
- Abca9: single-cell sequencing (PMID 26600239)
- Slc36a2: single-cell sequencing (PMID 26600239)
- Trim56: single-cell sequencing (PMID 26600239)

Cell type: Matrix fibroblast, Lung
Cell Ontology: CL:0000057
Papers: SINCERA: A Pipeline for Single-Cell RNA-Seq Profiling Analysis. PLoS computational biology 2015 (PMID 26600239) | Building and Regenerating the Lung Cell by Cell. Physiological reviews 2019 (PMID 30427276)
